ZNF273 (zinc finger protein 273)
Homo sapiens, ChEA3 tissue library, cervix

Content: genes co-expressed with the factor in samples of this tissue

Co-expressed genes (300):
GEMIN6, HMGN2P46, CXCL14, NCALD, RPS4XP16, ZNF880, CD96, SIGLEC14, GPM6A, BAZ2B, C2orf81, ZNF429, ST3GAL6, TRAC, ZNF793, GZMA, RAMAC, ITM2A, GMFB, TLR10, SYP, FBXO27, PRRG3, RPS6P20, RHBG,
ADRA1A, ZNF345, LCP2, CD3D, ITIH5, RPL21P131, LILRA6, ENTPD1, SVOP, SIGLEC11, SYNPO2L, SYNE4, CCL5, CPXM2, RP5-859M6.1, KCNJ2, NTRK3, RP3-476K8.4, CR1, ZNF713, S100B, ZNF302, FAM204A, TMEM130, NMNAT1,
GPR65, PLA2G4C, ZNF788P, AC013404.1, RASGRP4, ATAD3C, ALOX5AP, ZNF438, DISC1, APBB1IP, PIGP, MARCHF1, USHBP1, RP11-586D19.1, PCDHA5, HAMP, IRAG2, ZNF567, GLB1L3, RP11-382D8.5, PILRA, RP11-466F5.6, RP11-9D8.1, HS3ST1, GNLY,
IL17A, CYP3A43, PLEKHA3, CCL3L3, MTRNR2L3, ZPR1, RP11-346I3.2, AC016712.1, RP11-631M6.2, TYROBP, FAM153CP, RABGEF1, DNAAF1, FOLR2, SLC7A7, CD28, RP4-706A16.3, CD2, RD3, RPL15P2, GZMK, SPN, GLRX, APOOL, C2orf92,
ARHGEF38, PKD2L2, IGSF6, SPATA17, LAMTOR3, TTC7B, RPL10P5, AC110926.4, MKNK1, PLBD1, ZNF490, FUT6, CSMD3, NAIP, MYO9A, CDH17, LIMS3, EVI5, ZNF383, ZNF430, CARD8, FERMT3, TMEM163, CYBB, RRN3P3,
CD1A, IL5RA, CALCRL, ZNF662, INMT, ZNF253, TRIM13, MRPS18C, LASP1NB, ORM1, CLEC2D, SHROOM4, HCLS1, SENP7, ICOS, NEUROD2, DNAL1, RP11-1046B16.1, AQP9, KLRB1, FBXW12, NSRP1, ISLR2, RP11-267J23.1, GTF2IRD2,
ZNF267, NR1I3, PRLHR, SIGLEC15, XCL2, MLANA, TMEM216, PAK3, ATP6V0D2, HCST, NCF4, CYP1A2, CTD-2301A4.3, AIF1, GPR171, ARHGAP15, TPRKB, LY96, SLAMF6, ST8SIA4, DDX25, CHRNA6, ARMCX7P, PIK3CG, CA6,
SOX11, RPL31P11, LIMS1, C8orf34, RP11-615I16.1, SLC38A6, SMIM26, SAMD5, TMEM35B, SLIRP, AC073055.2, CH17-8C20.5, CD22, CTB-63M22.1, REXO1L1P, CKLF, SP140L, TRAT1, ZNF43, SPIB, FGGY, TSLIG1, RP11-364M6.1, SIGLEC10, ZEB2,
RSBN1L, TBXAS1, ZNF708, RGS18, CHST9, RP11-745O10.4, ARHGDIB, TNFRSF10C, ZNF812P, SCIMP, DTHD1, SRARP, TERB1, TMSB4XP4, RP11-7F17.1, LCMT2, NICN1, RP11-691N7.6, TLR2, SEMA6B, RPL3P4, RP13-93L13.2, DEFA1, SH2D1A, CD48,
MPEG1, RPS27AP2, RPL24P8, S100A7A, ZNF665, Z97634.3, COX17, SLC7A9, CNOT6L, CENPC, AC019181.3, ZNF766, RIT1, LAIR1, ZFR2, ACSL6, ART4, SPACA9, NPFFR1, TRBC1, BMPR1B, GMFG, RP11-771F20.1, CHST5, RRN3P1,
SLCO5A1, RP11-114H23.3, CACNG2, SLC51A, ZNF382, GPR84, IKZF3, ANKRD12, CA1, IL40, ITGAX, RASGEF1B, OFD1, SELENOK, SRFBP1, PDGFA, CFAP97D1, ITGAM, CTC-498M16.3, CCDC90B, PHACTR1, RPL21P44, SCARF1, CD1B, TMBIM4,
CADM1, XCL1, RP11-153I24.5, TLR5, NLRP3, C1orf54, FYB1, RHOH, ZNF843, IQCF1, GSAP, RP11-113I24.1, RAB21, ADGRE3, CLEC7A, BST1, SLC9A7P1, CD52, ELMO1, PSMB9, HIKESHI, KIF9, CSF2RB, DNAJC5B, RP5-1056L3.3
